Organism: Homo sapiens
Source: Probes & Drugs

Targets (4):
- POLB (DNA polymerase beta): biochemical pActivity 6.5
- TP53 (tumor protein p53): biochemical pActivity 4.7
- MAPT (microtubule associated protein tau): biochemical pActivity 4.8
- TGR: biochemical pActivity 6.15

Compound: PD233736
